Organism: Homo sapiens
Source: Enrichr library Rummagene transcription factors
Set type: gene sets mined from supplementary tables of open-access papers
Resource: https://rummagene.com/

Genes (750):
A4GALT, AASDH, ABCA3, ABHD11, ABHD6, ACKR3, ACO1, ACOX1, ACOX3, ACP3, ACP5, ACVR1B, ADAM19, ADAMTS12, ADAMTSL3, ADCY7, ADD3, ADGRE2, ADGRE5, ADGRG2, ADGRG6, ADI1, ADK, ADM, AGFG2,
AGL, AGPAT2, AKR1C1, AKR1C2, AKR1C3, AKR1C4, ALAD, ALCAM, ALDH2, ALDH3A2, ALPK3, AMER1, AMMECR1, ANG, ANK1, ANK2, ANK3, ANKDD1A, ANKRD6, ANO5, ANXA2, ANXA2P2, ANXA3, ANXA6, ANXA7,
APC, APOBEC3B, APOBEC3D, APOBEC3F, APOBEC3G, APOBEC3H, APOC1, APOE, APOL1, APOL2, APOL3, APOL4, ARHGAP18, ARHGAP22, ARHGAP27, ARHGAP29, ARHGAP42, ARHGAP8, ARHGDIG, ARHGEF16, ARL4D, ARL8A, ARMC7, ARPC2, ASF1A,
ASPNAT, ASRGL1, ATP8A1, ATRN, B3GNT2, B3GNT5, B4GALT4, BAK1, BATF3, BCR, BDKRB2, BEX1, BEX2, BEX3, BHLHE22, BICDL2, BMP7, BMP8A, BMP8B, BMPR1B, BNC2, BRD8, BSPRY, BTBD10, BTBD3,
BUB1B-PAK6, CADM1, CADM2, CADM4, CADPS, CALCR, CALHM5, CALM3, CAMK2D, CAMK2N1, CAMSAP3, CAPN1, CAPN13, CAST, CCDC69, CCDC81, CCDC88C, CCDC92, CCKBR, CCND2, CCNDBP1, CD300E, CDKN2C, CDS1, CEBPA,
CELF2, CERT1, CGNL1, CHST2, CIAO2B, CKB, CLDN3, CLDN6, CLDN7, CLN8, CLTB, CLVS2, CNIH3, CNTN1, COL4A1, COL4A2, COL4A5, COL4A6, COLEC11, COLEC12, CPEB1, CPEB4, CRB3, CSF1, CTNND1,
CTSH, CTSL, CTSV, CTSZ, CXCR4, CXXC5, CYP27A1, DAAM1, DBNDD1, DBNDD2, DCBLD1, DCPH1, DCTN6, DENND11, DENND2B, DENND3, DGAT2, DGKQ, DHRS3, DIO3, DKK3, DLGAP1, DLL3, DNAJC15, DNAJC22,
DNAJC6, DOCK11, DOCK8, DPP4, DPYSL3, DSC2, DUSP14, DUSP18, ECHDC2, EDA, EDNRA, EEF1A2, EFHD2, EFNB1, EFNB3, EGF, EGLN3, EHHADH, EI24, ELFN1, ELOVL2, ELOVL7, ENPP4, ENTPD2, EPB41L1,
EPCAM, EPHA4, EPHB1, EPHB3, EPPK1, EPS8, EPSTI1, ERBB4, ERMP1, ESPN, ESRP2, EXD2, EXOC6, EZH1, FA2H, FADD, FADS3, FAM167A, FAM177A1, FAM20A, FAM241B, FAM43A, FBLIM1, FBLN2, FBLN5,
FBXO27, FBXO34, FGFRL1, FHOD1, FHOD3, FLOT2, FLRT2, FLRT3, FLVCR2, FN3K, FOXA2, FREM1, FRRS1, FTH1, FZD5, GAB2, GAB4, GADD45G, GALM, GAS7, GATM, GCHFR, GDF3, GDNF, GLDC,
GLRX, GLT1D1, GNA14, GNG2, GPATCH11, GPRIN2, GRAMD2B, GRB10, GREM2, GRK6, GRM4, GTF3C1, HACD2, HAS2, HAS3, HBA1, HBA2, HECW1, HEG1, HELZ, HHEX, HID1, HIGD1A, HIVEP2, HLA-DRB1,
HLA-DRB3, HLA-DRB4, HLA-DRB5, HNF1B, HNMT, HPCAL1, HS3ST3B1, HSD11B2, HTR1D, HYDIN, ICA1, IDH1, IGDCC3, IGFBP4, IL23A, IL6ST, INPP1, INPP4A, IQGAP1, ISG15, ISOC1, ITGB4, ITIH5, ITLN1, ITLN2,
ITM2A, ITPR3, JAG2, JCAD, JMJD1C, KCNF1, KCNH2, KCNH8, KCNK6, KCTD15, KCTD3, KDF1, KIAA0040, KIF13B, KIT, KLF5, KLF8, KLHL36, L1TD1, LACTB, LAMP3, LANCL2, LARGE2, LBR, LEFTY1,
LGR5, LIFR, LIMD1, LIMS2, LLGL2, LMCD1, LMNTD1, LPGAT1, LRATD1, LRATD2, LRBA, LRG1, LRIG1, LRRC8D, LRRC8E, LRRK1, LRRN4, LSAMP, LTBP1, LY6E, MAF, MAGI2, MAGI3, MANEA, MANSC1,
MAP3K1, MAP3K4, MAP6, MAP7, MAPK13, MAPK6, MARCHF2, MARCHF3, MARCHF9, MARVELD2, MAST2, MATCAP2, MATN3, MCC, MCCC1, MCF2L, MCTP2, MDH1, ME1, ME2, MED12L, METTL21A, MGAT4A, MGST2, MIDEAS,
MIEN1, MINDY3, MKRN1, MKRN4P, MLYCD, MMP15, MNX1, MOBP, MPPED2, MRPL22, MTMR6, MTUS1, MTUS2, MYADM, MYCN, MYLK3, MYO5C, MYOCD, MYT1, NACC2, NANOG, NANOGP1, NANOGP8, NARS2, NATD1,
NAV1, NCALD, NCOA3, NDUFB3, NECAP2, NEK7, NET1, NFAM1, NFATC1, NFE2L2, NHERF1, NHERF2, NIN, NKD2, NLGN4X, NLGN4Y, NLRP2, NLRP7, NOG, NOS1AP, NPNT, NPPB, NPY1R, NR3C1, NR4A3,
NT5DC3, NUAK2, NUDT10, NUDT11, NUMB, NUP210, NYAP1, OCLN, ODC1, OPTN, OSBPL2, OSBPL3, P2RY2, PACC1, PAK6, PALLD, PARP12, PBX1, PCBD1, PCDH19, PCDH20, PCDH7, PCGF5, PDE4B, PDE4DIP,
PDHX, PDLIM1, PDZK1, PDZK1P1, PHACTR2, PHLDB3, PI4K2B, PICALM, PICK1, PIK3R1, PIK3R5, PIK3R6, PIM2, PIP4K2C, PIP5K1B, PKP2, PLAAT3, PLAAT5, PLCB2, PLCL2, PLEKHA6, PLEKHA7, PLEKHB1, PLEKHB2, PLOD1,
PLP2, PLXDC2, PLXNA4, PMP22, PNMA1, PNMA8A, PODXL, POMGNT2, PPFIBP2, PPL, PPP1R16B, PPP1R9A, PRDM1, PRICKLE2, PRODH, PRR36, PRUNE2, PSEN1, PSEN2, PSTPIP2, PTGES, PTGR1, PTH1R, PTK2B, RAB17,
RAB18, RAB25, RAB37, RAB3D, RAB3IL1, RAB40A, RAB40AL, RAB40B, RAB43, RALB, RALGAPA2, RALGPS1, RAP1GAP2, RAP1GDS1, RAPGEF5, RASA3, RASL11B, RASL12, RASSF10, RASSF2, RASSF7, RBBP7, RBM47, RCAN3, REEP3,
RFESD, RGMA, RGN, RGS14, RHOBTB3, RHOQ, RHPN2, RHPN2P1, RIMS4, RIPK1, RND2, RNF125, RNF152, RNF19A, RNF208, RPRM, RPS6KA3, RPS6KC1, RRP7A, RRP7BP, RRP9, RTN3, RTN4RL1, RUNX1, S100A10,
S100A11, S100A16, S100Z, S1PR3, SACM1L, SALL1, SAMD12, SAXO2, SBK1, SCN1B, SCUBE3, SEC11C, SEC22B, SEMA3D, SERAC1, SERHL, SERHL2, SERINC2, SERPINB9, SESTD1, SFRP1, SH2D4A, SH3BGR, SH3BGRL2, SH3BP5,
SH3GL2, SH3GLB2, SH3RF3, SHROOM4, SHTN1, SIPA1L2, SIRAL2, SLC1A2, SLC25A30, SLC25A32, SLC25A37, SLC25A4, SLC26A11, SLC27A1, SLC2A14, SLC2A3, SLC30A4, SLC34A2, SLC35A3, SLC36A1, SLC37A1, SLC39A11, SLC40A1, SLC44A1, SLC52A1,
SLC52A2, SLC52A3, SLC9A7, SLCO2A1, SLCO4A1, SLIT2, SLITRK2, SMAD2, SMAGP, SMOX, SMPDL3B, SMS, SNAI1, SNAI3, SNTB1, SORD, SOX17, SOX9, SP6, SP8, SPAG1, SPART, SPATA2L, SPC24, SPINK5,
SPRED3, SREK1IP1, SRGAP1, ST14, ST8SIA3, ST8SIA4, STC1, STK26, STK32A, STK36, STK38L, STMN2, STON2, STX17, SURF6, SUSD3, SYDE2, SYNE3, SYNGR2, SYNJ2BP, SYS1, SYT7, TAGLN2, TBC1D9, TBCA,
TBX6, TBXT, TCEAL9, TCF4, TCF7L2, TCN2, TDRD7, TENM3, TFAP2A, TFCP2L1, TGFA, TGFBR3, TICAM1, TJP1, TLCD4, TLE1, TLE2, TLE5, TM7SF2, TMBIM1, TMC7, TMEM106C, TMEM108, TMEM125, TMEM150C,
TMEM170B, TMEM266, TMEM38A, TMEM62, TMEM64, TMEM74, TMEM87B, TMOD1, TMPRSS11E, TMTC3, TNFAIP1, TNFRSF11B, TNFRSF12A, TNFRSF19, TNFRSF21, TNIK, TNNC1, TNS1, TNS4, TOM1L1, TP73, TPD52, TPD52L1, TPGS2, TPPP3,
TRAM2, TRAPPC8, TRDN, TRIB1, TRIM25, TRIO, TRMT44, TRPA1, TRPV2, TSPAN2, TTC39A, TUBB3, TUBB4A, TUT4, UACA, UBE2E2, UGT8, UMODL1, UNC50, UNC79, UNC93B1, UPK1B, UPP1, USB1, USP2,
VAMP7, VAV3, VEPH1, VIL1, VIPR1, VKORC1L1, VWF, WDR44, WIPF1, WSB2, WWTR1, ZAP70, ZBTB18, ZC3HAV1, ZDHHC21, ZFP36L2, ZKSCAN2, ZNF296, ZNF362, ZNF48, ZNF664, ZNF853, ZNF880, ZXDA, ZXDB

Gene list: PMC8202205-NIHMS1706275-supplement-Table S3.xlsx-Day 2 GATA6-dependent genes-GATA6-dependent mRNA Expression Day 2 Mesendoderm FDR 0 05 GATA6
Study: PMC8202205
